# negative regulation of lens fiber cell differentiation

Organism: Gallus gallus
Source: Gene Ontology annotations
Aspect: biological process
Evidence codes: IEA electronic annotation; TAS traceable author statement

Any process that stops, prevents or reduces the frequency, rate or extent of lens fiber cell differentiation.

Genes annotated directly (4):
- SPRED1 (sprouty related EVH1 domain containing 1): involved in, IEA
- NOG (noggin): involved in, TAS PMID:17592637
- SPRY2 (sprouty RTK signaling antagonist 2): involved in, IEA
- SPRY1 (sprouty RTK signaling antagonist 1): involved in, IEA

Identifier: GO:1902747
Synonyms: down regulation of lens fiber cell differentiation; down regulation of lens fibre cell differentiation; down-regulation of lens fiber cell differentiation; down-regulation of lens fibre cell differentiation; downregulation of lens fiber cell differentiation; downregulation of lens fibre cell differentiation
Parent terms: is a negative regulation of epithelial cell differentiation; is a negative regulation of multicellular organismal process; is a regulation of lens fiber cell differentiation
Regulates: negatively regulates lens fiber cell differentiation
